Organism: Drosophila melanogaster
Source: FlyEnrichr library GO Biological Process 2018
Set type: genes annotated to a Gene Ontology biological process

Genes (13):
- Acsl (Acyl-CoA synthetase long-chain)
- Agpat1 (1-Acylglycerol-3-phosphate O-acyltransferase 1)
- Agpat2 (1-Acylglycerol-3-phosphate O-acyltransferase 2)
- bbc (bb in a boxcar)
- CG15743 (uncharacterized protein)
- CG2201 (uncharacterized protein)
- CG33116 (uncharacterized protein)
- CG5608 (uncharacterized protein)
- CG7149 (uncharacterized protein)
- CLS (Cardiolipin synthase)
- Pcyt1 (Phosphocholine cytidylyltransferase 1)
- Pis (Phosphatidylinositol synthase)
- rdgA (retinal degeneration A)

Set: glycerophospholipid biosynthetic process (GO:0046474)
